Organism: Homo sapiens
Source: Human Phenotype Ontology gene annotations

Genes with this phenotype in their diseases (92):
- ABCD1 (ATP binding cassette subfamily D member 1): adrenoleukodystrophy (OMIM:300100)
- AFG3L2 (AFG3 like matrix AAA peptidase subunit 2): spinocerebellar ataxia type 28 (OMIM:610246, 10/11); Spinocerebellar ataxia type 28 (ORPHA:101109, very frequent)
- ANO10 (anoctamin 10): Adult-onset autosomal recessive cerebellar ataxia (ORPHA:284289, frequent); autosomal recessive spinocerebellar ataxia 10 (OMIM:613728, 8/8)
- APTX (aprataxin): ataxia, early-onset, with oculomotor apraxia and hypoalbuminemia (OMIM:208920)
- ATN1 (atrophin 1): Dentatorubral pallidoluysian atrophy (ORPHA:101, frequent)
- ATXN1 (ataxin 1): spinocerebellar ataxia type 1 (OMIM:164400)
- ATXN10 (ataxin 10): spinocerebellar ataxia type 10 (OMIM:603516, 2/2)
- ATXN2 (ataxin 2): spinocerebellar ataxia type 2 (OMIM:183090)
- ATXN3 (ataxin 3): Machado-Joseph disease (OMIM:109150)
- ATXN8 (ataxin 8): Spinocerebellar ataxia type 8 (ORPHA:98760, frequent)
- ATXN8OS (ATXN8 opposite strand lncRNA): Spinocerebellar ataxia type 8 (ORPHA:98760, frequent)
- BCL11A (BCL11 transcription factor A): Dias-Logan syndrome (OMIM:617101, 1/8)
- BEAN1 (brain expressed associated with NEDD4 1): spinocerebellar ataxia type 31 (OMIM:117210)
- CAPN1 (calpain 1): autosomal recessive spastic paraplegia type 76 (OMIM:616907, 3/3); Autosomal recessive spastic paraplegia type 76 (ORPHA:488594, occasional)
- CERS1 (ceramide synthase 1): progressive myoclonic epilepsy type 8 (OMIM:616230, 1/1)
- CLCN2 (chloride voltage-gated channel 2): leukoencephalopathy with mild cerebellar ataxia and white matter edema (OMIM:615651, 6/6)
- COQ2 (coenzyme Q2, polyprenyltransferase): Multiple system atrophy, cerebellar type (ORPHA:227510, frequent)
- COQ4 (coenzyme Q4): Spastic Ataxia 10, Autosomal Recessive (OMIM:620666, 5/13)
- COX6B1 (cytochrome c oxidase subunit 6B1): mitochondrial complex IV deficiency, nuclear type 7 (OMIM:619051)
- CP (ceruloplasmin): Aceruloplasminemia (ORPHA:48818, frequent)
- CSTB (cystatin B): Progressive myoclonic epilepsy type 1 (ORPHA:308, very frequent)
- CWF19L1 (CWF19 like cell cycle control factor 1): autosomal recessive spinocerebellar ataxia 17 (OMIM:616127, 2/2)
- CXCR4 (C-X-C motif chemokine receptor 4): WHIM syndrome (ORPHA:51636, occasional)
- CYP7B1 (cytochrome P450 family 7 subfamily B member 1): Autosomal recessive spastic paraplegia type 5A (ORPHA:100986, occasional)
- EEF2 (eukaryotic translation elongation factor 2): spinocerebellar ataxia type 26 (OMIM:609306); Spinocerebellar ataxia type 26 (ORPHA:101112, very frequent)
- ELOVL4 (ELOVL fatty acid elongase 4): spinocerebellar ataxia type 34 (OMIM:133190, 9/9)
- ELOVL5 (ELOVL fatty acid elongase 5): spinocerebellar ataxia type 38 (OMIM:615957, 9/9)
- FAT2 (FAT atypical cadherin 2): spinocerebellar ataxia 45 (OMIM:617769, 1/1)
- FGF12 (fibroblast growth factor 12): developmental and epileptic encephalopathy, 47 (OMIM:617166, 2/2)
- FGF14 (fibroblast growth factor 14): spinocerebellar ataxia 27B (OMIM:620174, 94/118); Spinocerebellar ataxia type 27A (ORPHA:98764, frequent); spinocerebellar ataxia 27A (OMIM:193003, 12/14)
- FXN (frataxin): Friedreich ataxia (ORPHA:95, very frequent); Friedreich ataxia 1 (OMIM:229300)
- GBA1 (glucosylceramidase beta 1): Gaucher disease-ophthalmoplegia-cardiovascular calcification syndrome (ORPHA:2072, very rare)
- GJB1 (gap junction protein beta 1): X-linked progressive cerebellar ataxia (ORPHA:1175, frequent)
- GPRC5B (G protein-coupled receptor class C group 5 member B): megalencephalic leukoencephalopathy with subcortical cysts 3 (OMIM:620447, 2/3)
- GRID2 (glutamate ionotropic receptor delta type subunit 2): Autosomal recessive congenital cerebellar ataxia due to GRID2 deficiency (ORPHA:363432, very frequent)
- ITPR1 (inositol 1,4,5-trisphosphate receptor type 1): spinocerebellar ataxia type 29 (OMIM:117360, 6/15); spinocerebellar ataxia type 15/16 (OMIM:606658)
- JAM2 (junctional adhesion molecule 2): basal ganglia calcification, idiopathic, 8, autosomal recessive (OMIM:618824, 6/7)
- KCNC3 (potassium voltage-gated channel subfamily C member 3): spinocerebellar ataxia type 13 (OMIM:605259, 12/12); Spinocerebellar ataxia type 13 (ORPHA:98768, frequent)
- KCND3 (potassium voltage-gated channel subfamily D member 3): Spinocerebellar ataxia type 19/22 (ORPHA:98772, frequent); spinocerebellar ataxia type 19/22 (OMIM:607346)
- MAN2B1 (mannosidase alpha class 2B member 1): alpha-mannosidosis (OMIM:248500)
- MME (membrane metalloendopeptidase): spinocerebellar ataxia 43 (OMIM:617018, 3/7); Spinocerebellar ataxia type 43 (ORPHA:497764, frequent)
- MPZ (myelin protein zero): Roussy-Lévy syndrome (ORPHA:3115, frequent)
- MSTO1 (misato mitochondrial distribution and morphology regulator 1): mitochondrial myopathy-cerebellar ataxia-pigmentary retinopathy syndrome (OMIM:617675)
- MTPAP (mitochondrial poly(A) polymerase): spastic ataxia 4 (OMIM:613672, 4/6)
- NEFL (neurofilament light chain): Charcot-Marie-Tooth disease type 1F (ORPHA:101085, frequent)
- NKX6-2 (NK6 homeobox 2): spastic ataxia 8, autosomal recessive, with hypomyelinating leukodystrophy (OMIM:617560)
- NOP56 (NOP56 ribonucleoprotein): spinocerebellar ataxia type 36 (OMIM:614153, 14/14); Spinocerebellar ataxia type 36 (ORPHA:276198, very frequent)
- PDYN (prodynorphin): spinocerebellar ataxia type 23 (OMIM:610245, 9/9); Spinocerebellar ataxia type 23 (ORPHA:101108, very frequent)
- PEX10 (peroxisomal biogenesis factor 10): Autosomal recessive ataxia due to PEX10 deficiency (ORPHA:247815, frequent); peroxisome biogenesis disorder 6B (OMIM:614871, 1/2)
- PLD3 (phospholipase D family member 3): spinocerebellar ataxia 46 (OMIM:617770)
- PMP22 (peripheral myelin protein 22): Roussy-Lévy syndrome (ORPHA:3115, frequent)
- PMPCA (peptidase, mitochondrial processing subunit alpha): autosomal recessive spinocerebellar ataxia 2 (OMIM:213200)
- POLG (DNA polymerase gamma, catalytic subunit): progressive external ophthalmoplegia with mitochondrial DNA deletions, autosomal recessive 1 (OMIM:258450)
- PRDX3 (peroxiredoxin 3): spinocerebellar ataxia, autosomal recessive 32 (OMIM:619862, 5/5)
- PRICKLE1 (prickle planar cell polarity protein 1): Progressive myoclonic epilepsy type 1 (ORPHA:308, very frequent)
- PRKCG (protein kinase C gamma): Spinocerebellar ataxia type 14 (ORPHA:98763, frequent)
- PRNP (prion protein (Kanno blood group)): Gerstmann-Straussler-Scheinker syndrome (OMIM:137440)
- RFC1 (replication factor C subunit 1): cerebellar ataxia with neuropathy and bilateral vestibular areflexia syndrome (OMIM:614575, 36/38)
- RTN2 (reticulon 2): Autosomal dominant spastic paraplegia type 12 (ORPHA:100993, frequent)
- RUBCN (rubicon autophagy regulator): Autosomal recessive cerebellar ataxia-epilepsy-intellectual disability syndrome due to RUBCN deficiency (ORPHA:404499, very frequent)
- SCARB2 (scavenger receptor class B member 2): Progressive myoclonic epilepsy type 1 (ORPHA:308, very frequent)
- SCN1B (sodium voltage-gated channel beta subunit 1): developmental and epileptic encephalopathy, 52 (OMIM:617350)
- SCYL1 (SCY1 like pseudokinase 1): acute infantile liver failure-cerebellar ataxia-peripheral sensory motor neuropathy syndrome (OMIM:616719, 1/3)
- SDHA (succinate dehydrogenase complex flavoprotein subunit A): neurodegeneration with ataxia and late-onset optic atrophy (OMIM:619259, 1/2)
- SETX (senataxin): spinocerebellar ataxia, autosomal recessive, with axonal neuropathy 2 (OMIM:606002)
- SIL1 (SIL1 nucleotide exchange factor): Marinesco-Sjogren syndrome (OMIM:248800)
- SLC30A9 (solute carrier family 30 member 9): psychomotor regression-oculomotor apraxia-movement disorder-nephropathy syndrome (OMIM:617595, 6/6)
- SLC9A1 (solute carrier family 9 member A1): Lichtenstein-Knorr syndrome (OMIM:616291, 3/3)
- SPG7 (SPG7 matrix AAA peptidase subunit, paraplegin): hereditary spastic paraplegia 7 (OMIM:607259, 2/3)
- SPTBN2 (spectrin beta, non-erythrocytic 2): spinocerebellar ataxia type 5 (OMIM:600224)
- SQSTM1 (sequestosome 1): neurodegeneration with ataxia, dystonia, and gaze palsy, childhood-onset (OMIM:617145)
- STUB1 (STIP1 homology and U-box containing protein 1): autosomal recessive spinocerebellar ataxia 16 (OMIM:615768, 6/6); Autosomal recessive cerebellar ataxia due to STUB1 deficiency (ORPHA:412057, very frequent)
- SYNE1 (spectrin repeat containing nuclear envelope protein 1): autosomal recessive ataxia, Beauce type (OMIM:610743, 52/53)
- SYT14 (synaptotagmin 14): autosomal recessive spinocerebellar ataxia 11 (OMIM:614229, 2/2); Autosomal recessive cerebellar ataxia-psychomotor delay syndrome (ORPHA:284271, very frequent)
- TBC1D23 (TBC1 domain family member 23): pontocerebellar hypoplasia, type 11 (OMIM:617695)
- TBC1D24 (TBC1 domain family member 24): familial infantile myoclonic epilepsy (OMIM:605021, 1/4)
- TBP (TATA-box binding protein): spinocerebellar ataxia type 17 (OMIM:607136)
- TGM6 (transglutaminase 6): Spinocerebellar ataxia type 35 (ORPHA:276193, frequent)
- TMEM240 (transmembrane protein 240): spinocerebellar ataxia type 21 (OMIM:607454)
- TPP1 (tripeptidyl peptidase 1): autosomal recessive spinocerebellar ataxia 7 (OMIM:609270, 1/6); Childhood-onset autosomal recessive slowly progressive spinocerebellar ataxia (ORPHA:284324, frequent)
- TTBK2 (tau tubulin kinase 2): spinocerebellar ataxia type 11 (OMIM:604432, 20/21)
- TTC19 (tetratricopeptide repeat domain 19): mitochondrial complex III deficiency nuclear type 2 (OMIM:615157, 1/4)
- TTR (transthyretin): amyloidosis, hereditary systemic 1 (OMIM:105210, 1/4)
- UBA5 (ubiquitin like modifier activating enzyme 5): spinocerebellar ataxia, autosomal recessive 24 (OMIM:617133, 2/2)
- UBAP1 (ubiquitin associated protein 1): spastic paraplegia 80, autosomal dominant (OMIM:618418, 7/30); Autosomal dominant spastic paraplegia type 12 (ORPHA:100993, frequent)
- VAMP1 (vesicle associated membrane protein 1): Autosomal dominant spastic ataxia type 1 (ORPHA:251282, frequent)
- VPS13D (vacuolar protein sorting 13 homolog D): Autosomal recessive cerebellar ataxia-movement disorder syndrome (ORPHA:95434, very frequent)
- VPS41 (VPS41 subunit of HOPS complex): Autosomal recessive cerebellar ataxia-movement disorder syndrome (ORPHA:95434, very frequent)
- VRK1 (VRK serine/threonine kinase 1): pontocerebellar hypoplasia type 1A (OMIM:607596, 1/2)
- WASHC5 (WASH complex subunit 5): Autosomal dominant spastic paraplegia type 8 (ORPHA:100989, frequent)
- WWOX (WW domain containing oxidoreductase): autosomal recessive spinocerebellar ataxia 12 (OMIM:614322); Autosomal recessive cerebellar ataxia-epilepsy-intellectual disability syndrome due to WWOX deficiency (ORPHA:284282, very frequent)
- XRCC1 (X-ray repair cross complementing 1): spinocerebellar ataxia, autosomal recessive 26 (OMIM:617633, 1/1)

Phenotype: Limb ataxia
A kind of ataxia that affects movements of the extremities.
Identifier: HP:0002070
Synonyms: Appendicular ataxia
Parent terms: is a Ataxia
